GO term: copper ion transport
Species: Candida tropicalis MYA-3404
Database: Gene Ontology annotations
Description: The directed movement of copper (Cu) ions into, out of or within a cell, or between cells, by means of some agent such as a transporter or pore.
Identifier: GO:0006825
Parent terms: is a transition metal ion transport
Child terms with annotated genes: copper ion import (1); copper ion transmembrane transport (3)
Aspect: biological process
Evidence codes: IEA electronic annotation

Genes annotated directly: acts upstream of or within, IEA (4):
- CRP1 (Crp1p)
- CTR1 (high-affinity Cu transporter)
- COX17 (copper metallochaperone)
- SCO1 (Cu-binding protein)

Further genes annotated to more specific terms (2):
- CTR2 (low-affinity Cu transporter)
- CTRG_03757 (copper transporter family protein)
